Organism: Homo sapiens
Source: Harmonizome dataset Rummagene Transcription Factor Associations 2026
Set type: transcription factor
Association: gene-transcription factor associations from automated text-mining of biomedical literature
Measurement: association by text-mining

Genes (34):
ZNF783 ZNF789 ZNF79 ZNF791 ZNF793 ZNF813 ZNF814 ZNF827 ZNF83 ZNF836 ZNF837 ZNF839 ZNF84 ZNF843 ZNF846 ZNF85 ZNF860 ZNF862 ZNF865 ZNF875 ZNF90 ZNF91 ZNF99 ZNFX1 ZNRF2
ZPBP ZPLD1 ZPR1 ZRSR2 ZSCAN30 ZSWIM9 ZW10 ZXDA ZZEF1

Gene list: PMC12211054-spectrum.00100-25-s0002.pdf-50-ZNF77_ZNF77
Study: PMC12211054
